Organism: Homo sapiens
Source: DoRothEA, low-confidence levels D and E
Confidence scale: A (highest, curated) to E (lowest, predicted from motifs or co-expression)

Confidence E, positive mode of regulation (405):
ABHD16B, ABI1, ACAD8, ACSF3, ADGRG7, AHCYL2, AIMP1, AKAP9, ALDH1A2, AMBRA1, ANAPC15, ANK2, ANKFN1, ANKS4B, ANKUB1, ANXA10, APBA2, APBB1IP, APTX, ATP6AP1L, ATP9B, BLID, BLOC1S5, BRD3, BRINP2,
BTBD3, BTBD7, C11orf58, C11orf96, C18orf32, C1orf122, C9orf50, CALCRL, CALM1, CCDC180, CCDC3, CCDC80, CCPG1, CDHR1, CDSN, CEP350, CEP55, CFAP47, CFAP61, CFAP65, CFAP91, CHD1L, CHD2, CHRM5, CLCN5,
CLDN3, CLSTN3, CNGA3, CNGB3, COA1, COL10A1, COL19A1, CPQ, CRACDL, CRISP2, CRY1, CYB5A, CYBC1, CYFIP2, CYP3A43, CYP4F2, DAAM2, DDX11, DDX3Y, DDX42, DEDD, DEFB103B, DEFB132, DEXI, DHRS7,
DNAJB4, DNAJC3, DOCK2, DPH5, DPP10, DPP8, EIF3A, EIF3H, ELMO1, ELMOD1, ELP1, ENPP1, EPDR1, ERC2, ERMAP, ERVW-1, ESRRG, EXOC5, FAM174C, FAM177B, FBXL13, FBXL7, FBXO9, FER, FOXP1,
FOXRED2, FRG2, FRG2B, FRMPD3, FXYD6, FXYD6-FXYD2, FYN, GALNT16, GASK1A, GATAD2B, GDA, GIP, GNG8, GOLM1, GPBP1, GPR137, GPRC5C, GRAMD2B, GREB1, GSTCD, GSTK1, H2BC5, H4C16, HCRT, HDAC9,
HECTD4, HEG1, HEPH, HSPA9, IL19, IMPG2, IQSEC1, IVD, KCNA1, KCNJ13, KCNT2, KCTD6, KIF20B, KIF5B, KLHL14, KLHL20, KLRB1, KRAS, KRT80, KRTAP22-1, KRTAP3-3, LANCL2, LIX1, LRCH3, LRRC23,
LRRC4B, LXN, MACROD2, MAEL, MAP1LC3A, MAP1S, MAP7, MAPK10, MED12L, MED19, MEOX1, MEPE, MFF, MGA, MGAM, MGST1, MID2, MIDEAS, MITF, MLKL, MLLT6, MLXIP, MMP8, MMS19, MON2,
MRPL51, MRPS33, MS4A14, MSI2, MTDH, MTHFD2L, MUC15, MYO3B, MYOCD, MYOM3, NANP, NAPG, NCAPD2, NCCRP1, NDNF, NFATC4, NID2, NKAIN4, NLRP13, NMRK1, NOAZFP, NPAS4, NR1I3, NRBP1, NTM,
NTRK2, OAZ3, OGDH, OGDHL, OGT, OPRM1, OR10X1, OR1G1, OR2H1, OR2J3, OR2W1, OR5H14, OR5M9, OR7A17, OR8I2, OR9Q2, OSBPL7, OSCP1, OSTF1, OTOL1, PAM, PARP11, PBOV1, PBX3, PC,
PCDH11X, PCDH18, PCDHA5, PCID2, PCNX4, PCP2, PDE4C, PDE7A, PDPK1, PHIP, PHTF1, PIAS4, PICALM, PIK3C2A, PIN4, PITX1, PKHD1, PKM, PLAGL1, PLEKHA5, PODNL1, POU2F1, PPBP, PPEF1, PPP1R1B,
PPP4R1, PRDM10, PRKAR1A, PRSS3, PRSS56, PRTG, PSAT1, PTCD3, PTDSS1, PTPN12, PTPRZ1, QTRT2, RAB27A, RAB3GAP1, RAB4B, RABGAP1L, RAET1E, RASSF6, RBM4, RCAN1, RCOR1, RDH13, RECK, REG1B, REN,
RETSAT, REX1BD, RGMA, RGMB, RGS3, RGS8, RIN2, RLN2, RNASE9, RNF149, RTTN, RWDD2A, RXYLT1, SALL4, SAMSN1, SATB2, SCART1, SCIMP, SCLT1, SCN1A, SCO1, SEC16B, SEC23IP, SEL1L, SERPINI2,
SGK2, SH3TC2, SHROOM2, SI, SIAH3, SLC17A1, SLC18A1, SLC22A1, SLC25A19, SLC34A1, SLC35A1, SLC35F4, SLC46A3, SLC7A13, SLCO1B1, SLU7, SMARCE1, SMR3A, SMR3B, SNCAIP, SND1, SOX6, SPAG9, SRGAP2, SRP54,
STAG3, STAMBP, STARD13, STIL, STK32C, STK35, SYCP2L, SYNE1, TAF9, TAL1, TAS2R14, TAS2R8, TBC1D10A, TCHH, TDRKH, TESK2, TEX101, THSD7A, THTPA, THYN1, TIGD2, TIPE1, TIPRL, TLCD4, TLE4,
TLX2, TMED5, TMEM126A, TMEM263, TMEM45B, TMEM69, TOMM70, TRA2A, TRAF2, TRAPPC6B, TRIM51, TRIM64, TRIM64B, TRIQK, TTLL12, TTLL2, TXK, TXLNB, UBE2D3, UNC13B, UNC5A, UPF1, USP11, USP2, USP40,
USP9Y, VCAM1, VDAC2, VEPH1, VEZT, VPS16, VSIG8, VTCN1, WDR27, WDR35, WFDC10B, WIPF2, YME1L1, ZDHHC5, ZFHX3, ZFP1, ZFP64, ZG16, ZMPSTE24, ZNF142, ZNF177, ZNF382, ZNF559, ZNF652, ZNF705A,
ZNF705EP, ZNF705G, ZNF853, ZRANB1, ZSCAN26

Transcription factor: ESX1 (ESX homeobox 1)
